# Aspirin ADME

Organism: Homo sapiens
Source: Harmonizome dataset Reactome Pathways 2024
Set type: pathway
Association: protein-pathway associations from curated pathways
Measurement: association by literature curation

Genes (43):
ABCC2, ABCC3, ACSM2A, ACSM2B, ACSM4, ACSM5, ALB, BCHE, BSG, CES1, CES2, CYP2C19, CYP2C8, CYP2C9, CYP2D6, CYP2E1, CYP3A4, GLYAT, GLYATL1, GLYATL2, GLYATL3, SLC16A1, SLC22A7, SLCO2B1, UGT1A1,
UGT1A3, UGT1A4, UGT1A5, UGT1A6, UGT1A7, UGT1A8, UGT1A9, UGT2A1, UGT2A3, UGT2B10, UGT2B11, UGT2B15, UGT2B17, UGT2B28, UGT2B4, UGT2B7, UGT3A1, UGT3A2

Link: https://reactome.org/PathwayBrowser/#/R-HSA-9749641
